# JAK2

Organism: Homo sapiens
Source: Harmonizome dataset Hub Proteins Protein-Protein Interactions
Set type: hub protein
Association: protein-hub protein associations from aggregated protein-protein interaction data
Measurement: association by data aggregation

Janus kinase 2. This gene product is a protein tyrosine kinase involved in a specific subset of cytokine receptor signaling pathways. It has been found to be constituitively associated with the prolactin receptor and is required for responses to gamma interferon. Mice that do not express an active protein for this gene exhibit embryonic lethality associated with the absence of definitive erythropoiesis. [provided by RefSeq, Jul 2008] (NCBI Entrez Gene Database, 3717)

Genes (156):
ABL1, AGTR1, ALK, ARHGEF1, BCR, BRCA1, BTK, CBL, CBLB, CBLC, CCR2, CCR5, CDKN1B, CNTFR, CRLF2, CSF1, CSF2RA, CSF2RB, CSF3R, CTLA4, CXCR4, DNAJA3, EGFR, ELP2, EPOR,
ERBB2, ERBB3, FES, FGFR1, FYN, G3BP1, GAB2, GALT, GHR, GRB10, GRB2, GTF2I, H3C1, HES1, HES5, HSPA8, HTR2A, IFNAR1, IFNAR2, IFNGR1, IFNGR2, IFNLR1, IGF1R, IKBKG, IL10RA,
IL10RB, IL11RA, IL12RB1, IL12RB2, IL13RA1, IL13RA2, IL15RA, IL20RA, IL20RB, IL21R, IL22RA1, IL22RA2, IL23R, IL2RA, IL2RB, IL2RG, IL3RA, IL4R, IL5RA, IL6R, IL6ST, IL7R, IL9R, INSL3, INSR,
IRS1, IRS2, JAK1, JAK2, JAK3, KIT, LEPR, LIFR, LYN, MAP3K5, MAPK1, MAPK3, MDK, MPL, MST1R, NCK1, NFKBIA, OSMR, PAK1, PCK1, PDGFRB, PIK3CA, PIK3CB, PIK3CD, PIK3CG,
PIK3R1, PIK3R2, PIK3R3, PIK3R5, PKD1, PLCG1, PLCG2, PPIA, PPP2CA, PPP2R1B, PPP2R5A, PRLR, PRMT5, PTK2, PTK2B, PTPA, PTPN1, PTPN11, PTPN12, PTPN6, PTPRC, RAF1, SH2B1, SH2B2, SH3KBP1,
SHC1, SIRPA, SLC40A1, SOCS1, SOCS2, SOCS3, SOCS4, SOCS5, SOCS6, SOCS7, SRC, STAM, STAM2, STAP2, STAT1, STAT2, STAT3, STAT4, STAT5A, STAT5B, STAT6, SYP, TEC, TNFRSF1A, TSHR,
TUB, UBASH3B, UBC, VAV1, VCP, YES1

Link: http://www.ncbi.nlm.nih.gov/gene/3717
